Glomerulomegaly
Homo sapiens, Human Phenotype Ontology gene annotations

Abnormally large size of glomeruli.

Identifier: HP:0030162
Synonyms: Glomeruli enlarged
Parent terms: is a Abnormal renal glomerulus morphology

Genes with this phenotype in their diseases (1):
- FN1 (fibronectin 1): glomerulopathy with fibronectin deposits 2 (OMIM:601894, 5/5)
